Organism: Mus musculus
Source: miEAA, miRWalk GO mature

microRNAs (3):
- mmu-miR-134-5p
- mmu-miR-296-5p
- mmu-miR-470-5p

microRNA set: GO0001714 endodermal cell fate specification
